Organism: Homo sapiens
Source: Harmonizome dataset GeneRIF Biological Term Annotations
Set type: biological term
Association: gene-biological term associations from literature-supported statements describing functions of genes
Measurement: association by literature curation

Genes (11):
CTNNB1 DRD2 EGFR FMR1 GHRL HAS1 HAS2 HYAL1 HYAL2 ITGAX RAPGEF3

Gene set: gonadotropins
